# rno-miR-873-5p

Organism: Rattus norvegicus
Source: miRDB v6.0
Method: targets predicted by MirTarget, scored from 50 to 100; a score above 80 is most likely real

Predicted targets, score 80 to 90 (45):
- Begain (brain-enriched guanylate kinase-associated)
- Slc25a14 (solute carrier family 25 member 14)
- Trappc14 (trafficking protein particle complex subunit 14)
- Cc2d1b (coiled-coil and C2 domain containing 1B)
- Flot1 (flotillin 1)
- Erap1 (endoplasmic reticulum aminopeptidase 1)
- Ccl7 (C-C motif chemokine ligand 7)
- Acsm3 (acyl-CoA synthetase medium-chain family member 3)
- Cblb (Cbl proto-oncogene B)
- Appl2 (adaptor protein, phosphotyrosine interacting with PH domain and leucine zipper 2)
- Zeb1 (zinc finger E-box binding homeobox 1)
- Cyld (CYLD lysine 63 deubiquitinase)
- Tmem266 (transmembrane protein 266)
- Wdr6 (WD repeat domain 6)
- Mlxipl (MLX interacting protein-like)
- Zc3h12d (zinc finger CCCH type containing 12D)
- Tnrc6b (trinucleotide repeat containing adaptor 6B)
- Cdk12 (cyclin-dependent kinase 12)
- Mterf4 (mitochondrial transcription termination factor 4)
- Tnrc18 (trinucleotide repeat containing 18)
- Ptpa (protein phosphatase 2 phosphatase activator)
- Tmem130 (transmembrane protein 130)
- Aurkb (aurora kinase B)
- Gpatch2l (G patch domain containing 2-like)
- Neurod1 (neuronal differentiation 1)
- Nptn (neuroplastin)
- Dsn1 (DSN1 component of MIS12 kinetochore complex)
- Zbed3 (zinc finger, BED-type containing 3)
- Cox6c (cytochrome c oxidase subunit 6C)
- Zfp609 (zinc finger protein 609)
- B3galt5 (Beta-1,3-galactosyltransferase 5)
- Cdh1 (cadherin 1)
- Hnrnpm (heterogeneous nuclear ribonucleoprotein M)
- Sod3 (superoxide dismutase 3)
- Adcy3 (adenylate cyclase 3)
- Pcdhb9 (protocadherin beta 9)
- Prkcsh (PRKCSH beta subunit of glucosidase II)
- Donson (DNA replication fork stabilization factor DONSON)
- Adamts15 (ADAM metallopeptidase with thrombospondin type 1 motif, 15)
- Neto1 (neuropilin and tolloid like 1)
- Rps27l (ribosomal protein S27-like)
- Ctsrl1 (cathepsin R like 1)
- Zcchc24 (zinc finger CCHC-type containing 24)
- Ttc13 (tetratricopeptide repeat domain 13)
- Dpf2 (double PHD fingers 2)

Predicted targets, score 90 to 100 (10):
Map3k12, F8, Safb, Capza2, Pou3f2, Map4k3, Syn3, Agtr1b, Pcsk5, Srrm2
